Disease: pyelonephritis
Species: Homo sapiens
Database: Alliance of Genome Resources disease annotations
Description: Inflammation of the KIDNEY involving the renal parenchyma (the NEPHRONS); KIDNEY PELVIS; and KIDNEY CALICES. It is characterized by ABDOMINAL PAIN; FEVER; NAUSEA; VOMITING; and occasionally DIARRHEA.
Identifier: DOID:11400
Synonyms: Necrotizing Pyelonephritis; Pyelonephritis, Acute Necrotizing
Parent terms: is a interstitial nephritis; is a pyelitis
Child terms with annotated genes: acute pyelonephritis (3)
Evidence codes: IAGP association of genotype and phenotype; IEA electronic annotation; IEP expression pattern

Associated genes (14):
- ACE (angiotensin I converting enzyme): marker, IEP PMID:10504496
- PGF (placental growth factor): marker, IEP PMID:20213923
- CALCA (calcitonin related polypeptide alpha): marker, IEP PMID:15286264
- CRP (C-reactive protein): marker via orthology, IEA based on Crp (Rno)
- AMBP (alpha-1-microglobulin/bikunin precursor): marker, IEP PMID:19205372
- BMP7 (bone morphogenetic protein 7): marker via orthology, IEA based on Bmp7 (Rno)
- B2M (beta-2-microglobulin): marker via orthology, IEA based on B2m (Rno)
- IL3 (interleukin 3): marker via orthology, IEA based on Il3 (Rno)
- CXCR1 (C-X-C motif chemokine receptor 1): implicated, IAGP PMID:22325052; IAGP PMID:17786197
- CFB (complement factor B): marker, IEP PMID:20218820
- RETN (resistin): marker, IEP PMID:20178460
- CYB5A (cytochrome b5 type A): marker via orthology, IEA based on Cyb5a (Rno)
- IL1RN (interleukin 1 receptor antagonist): marker, IEP PMID:8640042
- TLR1 (toll like receptor 1): implicated, IAGP PMID:19543401

Further genes annotated to more specific terms (3):
CXCL8, CXCR2, RBP4
